Organism: Candidozyma auris
Source: Gene Ontology annotations
Aspect: molecular function
Evidence codes: IEA electronic annotation

Genes annotated directly (1):
- B9J08_001362: enables, IEA

GO term: L-leucine transmembrane transporter activity
Enables the transfer of L-leucine from one side of a membrane to the other. L-leucine is 2-amino-4-methylpentanoic acid.
Identifier: GO:0015190
Parent terms: is a neutral L-amino acid transmembrane transporter activity; is a L-amino acid transmembrane transporter activity; is a branched-chain amino acid transmembrane transporter activity
